positive regulation of granzyme B production (GO:0071663)
Homo sapiens, miEAA, GO Annotations indirect mature

microRNAs (13):
hsa-miR-382-3p, hsa-miR-4319, hsa-miR-6868-3p, hsa-miR-6734-3p, hsa-miR-5702, hsa-miR-6512-5p, hsa-miR-624-3p, hsa-miR-125a-5p, hsa-miR-181a-5p, hsa-miR-3667-3p, hsa-miR-1-3p, hsa-miR-937-5p, hsa-miR-125b-5p
